determination of ventral identity
Homo sapiens, Gene Ontology annotations

The regionalization process that results in the determination of the identity of part of an organism or organ where those parts are of the type that occur in the ventral region. Identity is considered to be the aggregate of characteristics by which a structure is recognized.

Identifier: GO:0048264
Synonyms: determination of abaxial identity
Parent terms: is a dorsal/ventral pattern formation; part of determination of dorsal/ventral asymmetry
Aspect: biological process
Evidence codes: IBA biological aspect of ancestor

Genes annotated directly (1):
- AIDA (axin interactor, dorsalization associated): involved in, IBA
